# tube formation

Organism: Danio rerio
Source: Gene Ontology annotations
Aspect: biological process
Evidence codes: IBA biological aspect of ancestor; IMP mutant phenotype

Creation of the central hole of a tube in an anatomical structure through which gases and/or liquids flow.

Genes annotated directly (2):
- hnf1ba (HNF1 homeobox Ba): acts upstream of or within, IMP PMID:17632505
- sdccag8 (SHH signaling and ciliogenesis regulator sdccag8): involved in, IBA

Further genes annotated to more specific terms (56):
- arhgef19 (Rho guanine nucleotide exchange factor 19)
- bbs9 (Bardet-Biedl syndrome 9)
- ccdc85b (coiled-coil domain containing 85B)
- ccdc88c (coiled-coil and HOOK domain protein 88C)
- cdh1 (cadherin 1, type 1, E-cadherin (epithelial))
- cdh13 (cadherin 13, H-cadherin (heart))
- cdh15 (cadherin 15, type 1, M-cadherin (myotubule))
- cdh2 (cadherin 2, type 1, N-cadherin (neuronal))
- cdh28 (cadherin 28)
- cdh30 (cadherin 30)
- cdh31 (cadherin 31)
- cep290 (centrosomal protein 290)
- chrd (chordin)
- cldn7b (claudin 7b)
- dlx3b (distal-less homeobox 3b)
- dlx4b (distal-less homeobox 4b)
- dlx5a (distal-less homeobox 5a)
- dlx6a (distal-less homeobox 6a)
- efhc2 (EF-hand domain containing 2)
- fgf3 (fibroblast growth factor 3)
- fgf8a (fibroblast growth factor 8a)
- fsta (follistatin a)
- gata3 (GATA binding protein 3)
- grhl3 (grainyhead like transcription factor 3)
- hand2 (heart and neural crest derivatives expressed 2)
- hoxb1b (homeobox B1b)
- htt (huntingtin)
- mid1ip1b (MID1 interacting protein 1b)
- msx1b (muscle segment homeobox 1b)
- msx2b (muscle segment homeobox 2b)
- msx3 (muscle segment homeobox 3)
- nbl1 (NBL1, DAN family BMP antagonist)
- neo1a (neogenin 1a)
- nin (ninein (GSK3B interacting protein))
- pals1a (protein associated with LIN7 1, MAGUK p55 family member a)
- pax8 (paired box 8)
- pcdh19 (protocadherin 19)
- pcsk9 (proprotein convertase subtilisin/kexin type 9)
- phactr4a (phosphatase and actin regulator 4a)
- phactr4b (phosphatase and actin regulator 4b)
- prickle1b (prickle homolog 1b)
- prkci (protein kinase C, iota)
- psmc3 (proteasome 26S subunit, ATPase 3)
- scrib (scribble planar cell polarity protein)
- si:busm1-71b9.3 (si:busm1-71b9.3)
- si:dkey-30c15.12 (si:dkey-30c15.12)
- smad5 (SMAD family member 5)
- smo (smoothened, frizzled class receptor)
- sox3 (SRY-box transcription factor 3)
- sox9a (SRY-box transcription factor 9a)
- stm (starmaker)
- tdgf1 (teratocarcinoma-derived growth factor 1)
- tfap2a (transcription factor AP-2 alpha)
- vangl2 (VANGL planar cell polarity protein 2)
- vaspb (vasodilator stimulated phosphoprotein b)
- zmp:0000000625 (zmp:0000000625)

Identifier: GO:0035148
Synonyms: tube lumen formation
Parent terms: is a anatomical structure formation involved in morphogenesis; part of tube morphogenesis
Child terms with annotated genes: tube closure (11); semicircular canal formation (3); epithelial tube formation (54)
